Transcription factor: ID1 (inhibitor of DNA binding 1)
Species: Homo sapiens
Database: TFLink, small-scale evidence

Targets (3):
- CDKN1A (cyclin dependent kinase inhibitor 1A): inferred by curator [TFactS_via_DoRothea]; PMID 22761861, 17639499
- CDKN2A (cyclin dependent kinase inhibitor 2A): inferred by curator [TFactS_via_DoRothea]; PMID 22761861, 17639499
- ZNF148 (zinc finger protein 148): inferred by curator [TRRUST]; PMID 21606196, 29087512
